Organism: Homo sapiens
Source: ChEA3 tissue library, urinary
Content: genes co-expressed with the factor in samples of this tissue

Co-expressed genes (300):
ADIPOR1P2, SLC25A1P3, ESRRAP1, GBP1P1, EEF1A1P2, FKBP4P6, GJD2, NBPF17P, PKD1P6, BICC1, ZNF598, AC002069.5, NXT1P1, DNAJB5P1, NPM1P14, RPL7AP73, CEP57L1P1, EIF4A1P7, RBM20, AC009299.5, FEM1AP2, RNPS1P1, RP11-41L14.1, ZNF703, CDC42SE1,
KSR1P1, INSM1, AC006538.4, HMGB1P48, PBX2P1, FAM90A14, ACTBP8, AJM1, RP11-90H3.1, ZNF574, RPS2P45, AC003006.7, RP11-710M11.1, AC037459.4, PPP1R26P1, PRR18, HNRNPFP1, TUBBP1, RPL7P54, RPL4P5, RPS2P52, MKNK2P1, RP11-627K11.1, GAPDHP2, RP11-2C24.5,
FCGR2A, PRELID3BP6, RP5-1107A17.2, HSPA8P8, RPL27AP5, CTD-2571E19.3, NF1P5, FSCN1P1, TUBB8P4, ERICH3, RPL5P7, RP1-309K20.6, VRK3, AP000354.2, RP11-395C17.1, RP11-296P7.4, HMGB2P1, SEPTIN7P4, RP11-166J5.1, CTD-2033A16.2, WBP1LP6, RP11-552E4.2, RP6-186E3.1, CTB-33G10.1, RP11-227D13.2,
NHP2P2, METTL8P1, SEPTIN7P5, TNRC18P3, ZFP64P1, AL050303.12, POM121L3P, RP5-1128N12.2, GBX2, AC093698.1, NUTF2P8, RP11-356O22.4, HNRNPCL3, FAM90A8, RP3-469D22.1, RP11-261C10.8, ACTG1P16, POM121L8P, PHB1P11, TBPL2, RSPH6A, RPS26P28, RP11-296L22.7, EEF1GP5, FRMD8P1,
KRT18P42, RP11-476M19.1, PIEZO1P2, AC002310.13, CHCHD2P6, PAICSP6, GSC2, FEM1AP1, FAM90A5, CCT6P4, RP11-496I2.4, LMTK1, RP3-347M6.2, H2AC3P, RPSAP46, RP11-713C19.2, KCNJ18, SKI, KIF26A, RP11-377D9.1, SCAND3, RP11-274J2.1, RP11-278L15.6, BCLAF1P1, RP11-125H8.1,
AC098826.4, FAM90A9, HOMER2P2, RP11-561B11.1, SMIM45, NBPF13P, MKRN4P, RP11-274J15.2, KRT18P25, ZXDA, HMX1, RPS2P6, LPCAT2BP, CTD-2375G15.1, CCDC166, RP5-827C21.1, RP11-6K23.1, SCAF1, LRFN1, RPL21P127, RP11-12D5.5, AC012354.8, URB2, AC092170.1, ZNF807P,
P2RY11, BCAR1P1, RPL9P18, SETD1B, EPHA8, PHB1P3, SPHAR, AC127383.1, GNG13, MAPK8IP2, BHLHA9, EEF1A1P8, NOXO1, RP11-254A17.1, RP11-533F5.2, FAM90A3, ATP5F1AP3, KMT2B, MRPS21P6, SOCS7, RP11-552O4.2, RPSAP10, ELK2AP, FOXD1, FOXO3B,
MAP3K10, RP5-837M10.1, RP11-361F15.5, ZNF282, CAPN15, TMEM105, PGGT1BP2, NBPF25P, RP11-206P5.2, TUBBP10, HERC2P10, ETF1P1, KRT18P17, RPSAP4, FOXB1, PRR12, RCC2P7, EIF4BP8, RP11-424C20.2, AC003002.4, ANP32D, XRCC6P2, ZC3H4, AC011530.4, ALG1L14P,
NTN3, ZNF37CP, HNRNPCL4, AC090958.1, PGAM1P9, ATP1A3, KIF4B, FASTK, PARP1P1, CCT7P2, LMTK2, CICP20, OSTF1P1, GJC2, HSP90AA4P, CDC20P1, RP11-467L19.11, KRT18P8, RP11-528A10.1, TCAF1P1, RPSAP2, NPM1P33, FAM90A16, MNX1, RPL32P31,
GUCA1B, TNRC18, ZNF536, PROB1, YY1, RP11-463C8.4, MBD3, HSP90AA2P, RP11-366M4.1, YAP1P1, PAK4, RP11-289I10.2, RP11-83J16.1, NTF6A, RP11-889L3.1, CASKIN1, LHFPL4, RP11-405A12.1, LRP3, RP11-388M20.7, RP11-14K2.1, SH2B2, ARHGDIA, RP11-578F21.10, NF1P7,
ADAM29, BAK1P2, CTU1, AC021016.7, SDK2, RP11-483K5.2, RP11-638L3.4, SETSIP, FRG2EP, POM121L4P, RP11-454K7.2, RGS9BP, AC103564.6, RP11-51L5.3, HNRNPCL2, DRD4, HNRNPLP2, NUP210P1, IFIT1, KRT18P37, RPL3P10, ATF4P4, CELF5, ZNF646, BTF3P4,
GRIN3B, PPIAP25, GAPDHP1, ISL2, TMEM240, RPS2P48, RP3-337H4.6, PRRC2A, RP11-439L8.2, FOXK1, RPL3P8, GAPDHP20, AKR1D1P1, TOX4P1, RP11-545M17.3, RP11-335F8.2, DUS3L, RP11-1H8.4, RP11-813P10.2, TLX1, FMR1, APC2, PCNX2, HNRNPA1P50, XRCC6P5

Transcription factor: PKNOX2 (PBX/knotted 1 homeobox 2)
